Disease: mutism
Species: Danio rerio
Database: Alliance of Genome Resources disease annotations
Description: A speech disorder that involves a complete inability to speak.
Identifier: DOID:4189
Synonyms: Conversion Mutism; conversion mutisms; Elective Mutism; Elective Mutisms; Kussmaul's Aphasia; Kussmaul Aphasia
Parent terms: is a Neurodevelopmental Disorders; is a speech disorder
Evidence codes: IEA electronic annotation

Associated genes (2):
- cntnap2b (contactin associated protein 2b): implicated via orthology, IEA based on CNTNAP2 (Hsa)
- cntnap2a (contactin associated protein 2a): implicated via orthology, IEA based on CNTNAP2 (Hsa)
